# ciliary neurotrophic factor-mediated signaling pathway

Organism: Danio rerio
Source: Gene Ontology annotations
Aspect: biological process
Evidence codes: IBA biological aspect of ancestor; IEA electronic annotation

The series of molecular signals initiated by the binding of a ciliary neurotrophic factor (CNTF) to its receptor on the surface of a target cell, and ending with the regulation of a downstream cellular process, e.g. transcription.

Genes annotated directly (1):
- cntf (ciliary neurotrophic factor): involved in, IEA; IBA

Identifier: GO:0070120
Synonyms: ciliary neurotrophic factor-mediated signalling pathway; CNTF-mediated signaling pathway
Parent terms: is a cytokine-mediated signaling pathway
